Organism: Homo sapiens
Source: ChEA3 tissue library, lung
Content: genes co-expressed with the factor in samples of this tissue

Co-expressed genes (300):
DAB2IP, JDP2, SH3GLB2, MYH14, LTBP3, FBRS, OBSL1, ARAP1, CNOT12, PPP1R26, PIEZO1, KIF1C, TACSTD2, ZBTB4, NHSL3, GAA, TOM1L2, KLK5, NCOR2, PPL, CDC42BPB, PLD2, ITPRIPL2, TMEM184B, GPRC5A,
MINK1, PANX2, ANAPC2, HDAC7, EHBP1L1, PHF2, ZBTB22, JPH2, EXOC3, RNF224, FOXO4, DAPK1, SORCS2, RNF44, CACNG4, REPIN1, HMGA1P5, ALPP, UPK2, WDTC1, CDC42BPG, ANXA11, ECEL1P1, ADAMTSL4, SEC16A,
TMEM139, ABCD1, PRRC2B, CST5, PACSIN2, TBC1D9B, SNX33, MICALL1, MKNK2, SREBF2, NDST1, PKN1, CYTH3, PNPLA6, TRIM29, MYO1C, APLP2, GPR107, ALDH1A3, MAB21L4, PRR12, ARHGEF17, SH2B1, EPN2, MAP3K11,
NIBAN2, CAMKK2, ZER1, TMEM94, UPF1, BCAM, BOK, KLK7, CASKIN2, PBX2, IQSEC1, RAB43, KHNYN, EPS8L2, MEGF6, TEF, TBC1D9, BAIAP2, AGAP3, CRAMP1, STAT6, ZNF358, AGRN, AHNAK, DNM2,
ARAP3, KL, MUC20, RIPOR1, CTNND1, BCL9L, CSNK1D, SCNN1A, ATP6V1B1, NOTCH1, ZNF865, RP5-878I13.2, DAG1, MAL, VAV2, NAT2, GRAMD2A, KRT13, NUMA1, USP19, PALM3, TNRC18, PEX5, MLLT1, SKI,
RAPGEF1, ZNF316, NHERF2, CHPF, AMOTL1, HNRNPUL2, RP11-736N17.9, WNT7B, C22orf23, ARHGEF10L, VPS37C, CTSZ, SOX15, TAOK2, GPR78, PLXNB2, ZC3H7B, PITPNM3, EML3, WFS1, EPS8L1, HTT, IGFBP3, TJP2, CAPN1,
FHDC1, MBD6, WNT9A, SLC34A3, TSC2, SLC6A6, EPHB6, SACK1H, GNB2, TRIM8, PLEKHG6, PTPRU, SRMS, PLEKHM2, TMC4, DGCR2, TSC22D4, SSH3, ANKS6, PIGQ, TMEM278, FHOD1, PTGES, LAMA5, GATA2,
ESYT2, SEMA3B, RAI1, SORBS3, EVPLL, ZMIZ1, KCNS3, BAG6, PLXND1, ZBTB7B, ARHGAP23, RP11-958N24.1, RGL3, BAHCC1, DLST, LTBP4, ABR, TNFRSF21, GAK, N4BP1, TNK2, EVPL, MLLT6, NEK9, FAM120A,
TOR4A, LGALS3BP, GLIS2, NELFB, ANXA8L1, PCDH1, DYSF, ZDHHC7, GPC1, NRARP, LAMP1, ALS2CL, SBNO2, ARHGEF18, ATN1, DNAJB2, ZSCAN18, BCL2L2, DHCR24, SLC38A10, CDKN2B, TRIM25, ZMYND15, CTDSP2, NADK,
CLCN7, TENT4A, MBOAT7, CBX7, TMEM125, KLF4, ARHGAP35, IQSEC2, MYH9, ADD1, PABPC4, GPRIN2, DNAJC5, ARRB1, MAP3K6, VGLL1, SH3D19, SETD1B, CLDN4, ILRUN, ATXN1L, ARHGEF11, RBBP8NL, SP6, TNS2,
RAB17, CLDN7, TMEM127, TPPP, ANXA8, CTDSP1, AMN, INHBB, MEX3D, SF1, CAMSAP3, JOSD1, PLXNB1, ELF4, SBF1, THAP12P8, GNA11, NTN1, MAG, ZCCHC14, CITED2, ECEL1P2, MARK2, DYNLL2, KANK2,
ARHGAP27, SESTD1, GALNT12, LMTK2, TPRN, MEIS3P1, RPS6KA2, SULF2, GIPC1, RP11-2C24.9, PRX, PLXNA1, IRX3, ZMIZ2, KLK8, TRIM17, FBXL19, RP11-989E6.13, JUP, CPNE2, PPP1R12C, TINAGL1, LAMB2, SLC12A7, OTUD1

Transcription factor: RXRA (retinoid X receptor alpha)
